SIN3A_HepG2_hg19_2 (part 1 of 4)
Homo sapiens, Harmonizome dataset ENCODE Transcription Factor Binding Site Profiles

Set type: transcription factor binding site profile
Association: gene-transcription factor binding site profile associations by binding of transcription factor near transcription start site of gene in cell line
Measurement: transcription factor DNA-binding by ChIP-seq

Genes (10292):
A2M, AAAS, AACS, AAGAB, AAK1, AAMDC, AAMP, AANAT, AAR2, AARS1, AARS2, AARSD1, AASDH, AASDHPPT, AASS, AATF, ABAT, ABCA1, ABCA11P, ABCA15P, ABCA17P, ABCA3, ABCA5, ABCB10, ABCB6,
ABCB8, ABCB9, ABCC1, ABCC10, ABCC2, ABCC4, ABCC5, ABCC6, ABCC6P1, ABCC6P2, ABCD1, ABCD3, ABCD4, ABCE1, ABCF2, ABCF3, ABCG5, ABCG8, ABHD10, ABHD11, ABHD12, ABHD13, ABHD14A, ABHD14A-ACY1, ABHD14B,
ABHD15, ABHD17A, ABHD17B, ABHD18, ABHD2, ABHD3, ABHD4, ABHD5, ABHD6, ABHD8, ABI1, ABI2, ABITRAM, ABL1, ABL2, ABRAXAS1, ABT1, ABTB1, ABTB2, ABTB3, ACAA1, ACAA2, ACACA, ACAD10, ACAD11,
ACAD8, ACAD9, ACADM, ACADS, ACADSB, ACADVL, ACAP2, ACAP3, ACAT1, ACAT2, ACBD3, ACBD5, ACBD6, ACBD7, ACD, ACER2, ACIN1, ACLY, ACO1, ACO2, ACOT1, ACOT13, ACOT2, ACOT7, ACOT8,
ACOX1, ACOX3, ACP1, ACP2, ACSF2, ACSF3, ACSL3, ACSL5, ACSM2A, ACSM2B, ACSS1, ACSS2, ACSS3, ACTA2, ACTB, ACTG1, ACTL6A, ACTL6B, ACTMAP, ACTN1, ACTN3, ACTN4, ACTR10, ACTR1A, ACTR1B,
ACTR2, ACTR3, ACTR3B, ACTR3C, ACTR5, ACTR6, ACTR8, ACVR1, ACVR2A, ACVR2B, ACY1, ACYP1, ACYP2, ADAM10, ADAM15, ADAM17, ADAM9, ADAMTS4, ADAMTSL5, ADAP1, ADAR, ADARB1, ADAT1, ADAT2, ADAT3,
ADCK1, ADCK5, ADCY9, ADD1, ADD3, ADGB, ADGRA3, ADGRF3, ADGRG6, ADGRL1, ADGRL2, ADH5, ADHFE1, ADI1, ADIPOR1, ADIPOR2, ADISSP, ADK, ADM, ADM2, ADNP, ADNP2, ADO, ADPGK, ADPRM,
ADPRS, ADRM1, ADSL, ADSS1, ADSS2, AEBP2, AEN, AFDN, AFDN-DT, AFF1, AFF4, AFG1L, AFG2A, AFG2B, AFG3L1P, AFG3L2, AFMID, AFTPH, AGA, AGAP3, AGBL2, AGBL5, AGFG1, AGFG2, AGGF1,
AGK, AGL, AGMAT, AGO1, AGO2, AGO3, AGPAT1, AGPAT3, AGPAT5, AGPS, AGRN, AGT, AGTPBP1, AGTRAP, AHCTF1, AHCY, AHCYL1, AHCYL2, AHDC1, AHI1, AHI1-DT, AHNAK, AHR, AHSA1, AHSA2P,
AHSG, AIDA, AIFM1, AIFM2, AIG1, AIMP1, AIMP2, AIRIM, AJM1, AJUBA, AK2, AK3, AK4, AK7, AK8, AK9, AKAP1, AKAP10, AKAP11, AKAP13, AKAP17A, AKAP7, AKAP8, AKAP8L, AKAP9,
AKIP1, AKIRIN1, AKIRIN2, AKR1A1, AKR1B1, AKR1C1, AKR7A2, AKT1, AKT1S1, AKTIP, ALAD, ALAS1, ALCAM, ALDH16A1, ALDH18A1, ALDH1B1, ALDH1L1, ALDH2, ALDH3A2, ALDH4A1, ALDH5A1, ALDH6A1, ALDH7A1, ALDH9A1, ALDOA,
ALDOC, ALG1, ALG10, ALG10B, ALG11, ALG12, ALG2, ALG3, ALG5, ALG6, ALG8, ALG9, ALKBH1, ALKBH2, ALKBH4, ALKBH5, ALKBH6, ALKBH7, ALKBH8, ALMS1, ALOX12P2, ALOXE3, ALS2, ALYREF, AMACR,
AMBP, AMD1, AMDHD1, AMDHD2, AMER3, AMFR, AMMECR1L, AMN, AMN1, AMOTL2, AMPD2, AMT, AMZ2, AMZ2P1, ANAPC1, ANAPC10, ANAPC11, ANAPC13, ANAPC15, ANAPC16, ANAPC2, ANAPC4, ANAPC5, ANAPC7, ANG,
ANGEL1, ANGEL2, ANGPTL5, ANGPTL8, ANK1, ANKAR, ANKEF1, ANKFY1, ANKH, ANKHD1, ANKHD1-EIF4EBP3, ANKIB1, ANKLE2, ANKMY2, ANKRA2, ANKRD10, ANKRD11, ANKRD12, ANKRD13A, ANKRD13B, ANKRD13C, ANKRD13C-DT, ANKRD13D, ANKRD16, ANKRD17,
ANKRD18A, ANKRD18B, ANKRD20A1, ANKRD20A11P, ANKRD20A2P, ANKRD20A3P, ANKRD20A4P, ANKRD20A5P, ANKRD20A8P, ANKRD24, ANKRD26, ANKRD27, ANKRD28, ANKRD30BL, ANKRD31, ANKRD34A, ANKRD35, ANKRD36, ANKRD36B, ANKRD36BP2, ANKRD37, ANKRD39, ANKRD40, ANKRD42, ANKRD46,
ANKRD49, ANKRD52, ANKRD53, ANKRD54, ANKRD65, ANKRD9, ANKS1A, ANKS3, ANKZF1, ANLN, ANO10, ANO8, ANP32A, ANP32B, ANP32E, ANTKMT, ANTXR2, ANXA11, ANXA2R, ANXA4, ANXA5, ANXA6, ANXA7, ANXA9, AOPEP,
AOX1, AP1AR, AP1B1, AP1G1, AP1G2, AP1M1, AP1S1, AP1S2, AP1S3, AP2A2, AP2B1, AP2M1, AP2S1, AP3B1, AP3B2, AP3D1, AP3M1, AP3M2, AP3S1, AP3S2, AP4B1, AP4E1, AP4M1, AP4S1, AP5M1,
AP5S1, AP5Z1, APAF1, APBA3, APBB2, APEH, APEX1, APEX2, APH1A, API5, APIP, APLF, APLP2, APMAP, APOA1, APOA2, APOB, APOBEC3B, APOBEC3C, APOBEC3D, APOBEC3F, APOBEC3G, APOC1, APOC1P1, APOC2,
APOC3, APOE, APOL1, APOL2, APOL6, APOLD1, APOM, APOO, APOOL, APP, APPBP2, APPL1, APPL2, APRT, APTX, AQP11, AQP3, AQP7, AQP7P1, AQP7P3, AQR, ARAP1, ARB2A, ARCN1, AREL1,
ARF1, ARF3, ARF4, ARF5, ARF6, ARFGAP1, ARFGAP2, ARFGAP3, ARFGEF1, ARFGEF2, ARFIP1, ARFIP2, ARFRP1, ARG2, ARGLU1, ARHGAP1, ARHGAP11A, ARHGAP11B, ARHGAP12, ARHGAP17, ARHGAP18, ARHGAP19, ARHGAP19-SLIT1, ARHGAP21, ARHGAP26,
ARHGAP27, ARHGAP29, ARHGAP33, ARHGAP45, ARHGAP5, ARHGAP5-AS1, ARHGDIA, ARHGEF1, ARHGEF11, ARHGEF12, ARHGEF16, ARHGEF17, ARHGEF18, ARHGEF28, ARHGEF39, ARHGEF40, ARID1A, ARID1B, ARID2, ARID3A, ARID3B, ARID4A, ARID4B, ARID5A, ARIH1,
ARIH2, ARIH2OS, ARK2N, ARL1, ARL13B, ARL14EP, ARL15, ARL16, ARL17A, ARL2, ARL2-SNX15, ARL2BP, ARL3, ARL4A, ARL4D, ARL5A, ARL5B, ARL6, ARL6IP1, ARL6IP4, ARL6IP5, ARL6IP6, ARL8B, ARMC1, ARMC10,
ARMC2, ARMC5, ARMC6, ARMC7, ARMC8, ARMC9, ARMCX3, ARMCX5, ARMCX5-GPRASP2, ARMH1, ARMH3, ARNT, ARPC1A, ARPC1B, ARPC2, ARPC3, ARPC4, ARPC4-TTLL3, ARPC5, ARPC5L, ARPP19, ARRB1, ARRB2, ARRDC1, ARRDC1-AS1,
ARRDC2, ARRDC3, ARRDC4, ARSA, ARSB, ARSG, ARSK, ARV1, ARVCF, AS3MT, ASAH1, ASAH2B, ASAP2, ASAP3, ASB1, ASB16-AS1, ASB3, ASB6, ASB7, ASB8, ASB9, ASB9P1, ASCC1, ASCC2, ASCC3,
ASF1A, ASF1B, ASGR1, ASGR2, ASH1L, ASH2L, ASL, ASNS, ASNSD1, ASPH, ASPHD1, ASPM, ASPSCR1, ASS1, ASTE1, ASXL1, ASXL2, ATAD1, ATAD2, ATAD2B, ATAD3A, ATAD3B, ATAD5, ATE1, ATF1,
ATF2, ATF4, ATF5, ATF6, ATF6B, ATF7, ATF7IP2, ATG101, ATG12, ATG13, ATG14, ATG16L1, ATG16L2, ATG2A, ATG2B, ATG3, ATG4A, ATG4B, ATG4C, ATG4D, ATG5, ATG7, ATG9A, ATIC, ATL1,
ATL2, ATM, ATMIN, ATOSA, ATOSB, ATOX1, ATP11A, ATP13A1, ATP13A2, ATP1A1, ATP1A1-AS1, ATP1B1, ATP1B3, ATP23, ATP2A2, ATP5F1A, ATP5F1B, ATP5F1C, ATP5F1D, ATP5F1E, ATP5IF1, ATP5MC1, ATP5MC3, ATP5MF, ATP5MF-PTCD1,
ATP5MG, ATP5MJ, ATP5MK, ATP5PB, ATP5PD, ATP5PF, ATP6AP1, ATP6AP2, ATP6V0A1, ATP6V0A2, ATP6V0B, ATP6V0C, ATP6V0D1, ATP6V0E1, ATP6V1A, ATP6V1B2, ATP6V1C1, ATP6V1D, ATP6V1E1, ATP6V1G1, ATP6V1G2, ATP6V1H, ATP7B, ATP8B3, ATP9A,
ATPAF2, ATPSCKMT, ATR, ATRAID, ATRIP, ATRN, ATXN1, ATXN10, ATXN1L, ATXN2, ATXN2L, ATXN7L2, ATXN7L3, ATXN7L3B, AUH, AUNIP, AUP1, AURKA, AURKAIP1, AURKB, AVEN, AVL9, AVPI1, AXDND1, AXIN1,
AXIN2, AZGP1, AZGP1P1, AZI2, AZIN1, AZIN2, B2M, B3GALNT2, B3GALT6, B3GAT3, B3GNT1, B3GNT2, B3GNT3, B3GNT8, B3GNT9, B4GALNT4, B4GALT1, B4GALT2, B4GALT3, B4GALT4, B4GALT5, B4GALT7, B9D1, BABAM2, BACC1,
BACE1, BAD, BAG1, BAG2, BAG3, BAG4, BAG5, BAIAP2, BAIAP2L1, BAIAP3, BAK1, BAMBI, BANF1, BANP, BAP1, BARD1, BARHL1, BATF2, BAX, BAZ1A, BAZ1B, BAZ2A, BAZ2B, BBC3, BBIP1,
BBLN, BBOF1, BBS1, BBS10, BBS12, BBS2, BBS4, BBS5, BBS7, BBX, BCAM, BCAP29, BCAP31, BCAS2, BCAS3, BCAS4, BCAT1, BCCIP, BCDIN3D, BCKDHA, BCKDHB, BCKDK, BCL10, BCL2L1, BCL2L11,
BCL2L12, BCL2L13, BCL2L2, BCL2L2-PABPN1, BCL3, BCL6, BCL7A, BCL7B, BCL7C, BCL9L, BCLAF1, BCR, BCRP3, BCS1L, BDH1, BDNF-AS, BDP1, BECN1, BEND6, BET1, BET1L, BFAR, BHLHE40, BICC1, BICD1,
BICD2, BICDL1, BICRA, BID, BIN3, BIRC2, BIRC5, BIRC6, BIVM, BKGD, BLCAP, BLM, BLMH, BLOC1S1, BLOC1S1-RDH5, BLOC1S2, BLOC1S3, BLOC1S5, BLOC1S5-TXNDC5, BLOC1S6, BLTP2, BLTP3A, BLTP3B, BLVRB, BLZF1,
BMF, BMI1, BMP2K, BMP4, BMPR1A, BMPR2, BMS1, BMS1P1, BMS1P4, BNIP1, BNIP2, BNIP3, BNIP3L, BOD1, BOD1L1, BOK, BOK-AS1, BOLA1, BOLA2, BOLA2B, BOLA3, BOLA3-DT, BOP1, BORA, BORCS5,
BORCS6, BORCS7, BORCS7-ASMT, BORCS8, BORCS8-MEF2B, BPGM, BPHL, BPNT1, BPNT2, BPTF, BRAF, BRAP, BRAT1, BRCA1, BRCA2, BRCC3, BRD1, BRD10, BRD3, BRD3OS, BRD7, BRD8, BRD9, BRF2, BRI3,
BRI3BP, BRIP1, BRIX1, BRK1, BRMS1, BRMS1L, BROX, BRPF1, BRPF3, BRWD1, BRWD1-AS1, BSDC1, BSG, BSN, BSN-DT, BST2, BTAF1, BTBD1, BTBD10, BTBD19, BTBD2, BTBD3, BTBD7, BTBD8, BTBD9,
BTD, BTF3, BTF3L4, BTG1, BTG2, BTN2A1, BTN2A3P, BTN3A1, BTN3A2, BTRC, BUB1, BUB1B, BUB3, BUD13, BUD23, BUD31, BYSL, BZW1, BZW2, C10orf88, C10orf95, C11orf24, C11ORF48, C11orf52, C11orf58,
C11orf65, C11orf68, C11orf71, C11orf91, C12orf43, C12orf57, C12orf60, C12orf75, C14orf119, C14orf93, C15orf40, C15orf61, C16orf46, C16orf86, C16orf95, C17orf100, C17orf58, C17orf75, C18ORF21, C18orf32, C18orf54, C19orf12, C19orf25, C19orf44, C19orf47,
C19orf48P, C19orf53, C19orf73, C1D, C1GALT1, C1orf115, C1orf122, C1orf159, C1orf174, C1orf198, C1orf220, C1orf35, C1orf50, C1orf52, C1orf53, C1QBP, C1RL, C1RL-AS1, C20orf144, C20orf204, C20orf96, C21orf58, C21orf91, C22orf23, C22orf39,
C22orf46P, C2CD2, C2CD2L, C2CD3, C2CD4A, C2CD5, C2orf15, C2orf42, C2orf68, C2orf69, C2orf72, C2orf76, C2orf78, C3, C3orf18, C3orf38, C4BPB, C4orf33, C4orf46, C5orf15, C5orf22, C5orf24, C5orf34, C5orf63, C6orf120,
C6orf52, C6orf62, C6orf89, C7orf57, C8G, C8orf33, C8orf44, C8orf44-SGK3, C8orf76, C8orf82, C9orf163, C9orf40, C9orf43, C9orf72, C9orf78, C9orf85, CA14, CA5A, CA5BP1, CAAP1, CAB39, CAB39L, CABIN1, CABLES1, CABLES2,
CABP1, CACFD1, CACNB3, CACNG3, CACTIN, CACUL1, CACYBP, CAD, CADM1, CADPS2, CAGE1, CAHM, CALCOCO1, CALCOCO2, CALM1, CALM2, CALM3, CALML4, CALR, CALR3, CALU, CAMK1, CAMK2D, CAMK2G, CAMK2N1,
CAMK2N2, CAMKK2, CAMKMT, CAMLG, CAMSAP1, CAMSAP2, CAMTA1, CAMTA2, CAND1, CANT1, CANX, CAP1, CAP2, CAPN1, CAPN10, CAPN15, CAPN5, CAPN7, CAPNS1, CAPRIN1, CAPRIN2, CAPS2, CAPZA1, CAPZA2, CAPZB,
CARD10, CARD19, CARD8, CARD8-AS1, CARD9, CARF, CARHSP1, CARINH, CARMIL3, CARNMT1, CARS1, CARS2, CASC2, CASC3, CASD1, CASKIN2, CASP2, CASP3, CASP6, CASP7, CASP8, CASP8AP2, CASP9, CAST, CASTOR1,
CASTOR2, CASTOR3P, CAT, CATIP, CATSPER2, CATSPER2P1, CATSPERD, CATSPERG, CBARP, CBFA2T2, CBFB, CBLB, CBLL1, CBLN3, CBR1, CBS, CBX1, CBX2, CBX3, CBX3P2, CBX4, CBX5, CBX8, CBY1, CC2D1B,
CCAR2, CCDC102B, CCDC106, CCDC107, CCDC117, CCDC12, CCDC121, CCDC124, CCDC126, CCDC127, CCDC134, CCDC137, CCDC138, CCDC14, CCDC142, CCDC144A, CCDC144BP, CCDC144CP, CCDC146, CCDC148, CCDC15, CCDC150, CCDC157, CCDC159, CCDC163,
CCDC167, CCDC170, CCDC171, CCDC174, CCDC18, CCDC186, CCDC191, CCDC24, CCDC25, CCDC28A, CCDC32, CCDC34, CCDC38, CCDC40, CCDC43, CCDC47, CCDC50, CCDC51, CCDC57, CCDC59, CCDC6, CCDC61, CCDC66, CCDC68, CCDC69,
CCDC71, CCDC74A, CCDC74B, CCDC77, CCDC82, CCDC85B, CCDC85C, CCDC86, CCDC87, CCDC88A, CCDC88C, CCDC9, CCDC90B, CCDC92, CCDC93, CCDC97, CCL15, CCL20, CCM2, CCN2, CCNA2, CCNB1, CCNB1IP1, CCNB2, CCNC,
CCND1, CCND3, CCNDBP1, CCNE1, CCNE2, CCNF, CCNG1, CCNG2, CCNH, CCNI, CCNJ, CCNK, CCNL1, CCNL2, CCNO, CCNQ, CCNT1, CCNT2, CCNYL1, CCP110, CCPG1, CCR10, CCS, CCSAP, CCSER2,
CCT2, CCT3, CCT4, CCT5, CCT6A, CCT6A2P, CCT6A3P, CCT7, CCT8, CCZ1, CCZ1B, CD164, CD2AP, CD2BP2, CD302, CD320, CD46, CD55, CD59, CD63, CD68, CDADC1, CDAN1, CDC123, CDC14A,
CDC14B, CDC16, CDC20, CDC20B, CDC23, CDC25A, CDC25B, CDC25C, CDC26, CDC27, CDC34, CDC37, CDC37L1, CDC40, CDC42, CDC42BPA, CDC42BPB, CDC42BPG, CDC42EP1, CDC42EP2, CDC42EP4, CDC42SE1, CDC42SE2, CDC45, CDC50A,
CDC5L, CDC6, CDC7, CDC73, CDCA2, CDCA3, CDCA4, CDCA5, CDCA7, CDCA8, CDH15, CDH2, CDH24, CDIN1, CDIP1, CDIPT, CDK1, CDK10, CDK11A, CDK11B, CDK12, CDK13, CDK17, CDK18, CDK19,
CDK2, CDK2AP2, CDK4, CDK5, CDK5RAP1, CDK5RAP2, CDK5RAP3, CDK6, CDK7, CDK8, CDK9, CDKAL1, CDKL3, CDKL5, CDKN1B, CDKN2AIP, CDKN2B, CDKN2C, CDKN2D, CDKN3, CDNF, CDPF1, CDR2, CDRT15P3, CDS1,
CDS2, CDT1, CDV3, CEBPA, CEBPB, CEBPD, CEBPG, CEBPZ, CELF1, CELSR3, CEMIP, CEMIP2, CEMP1, CENATAC, CENPA, CENPB, CENPBD1P, CENPC, CENPE, CENPF, CENPH, CENPI, CENPK, CENPL, CENPM,
CENPN, CENPO, CENPP, CENPQ, CENPS, CENPS-CORT, CENPT, CENPU, CENPV, CENPW, CEP104, CEP112, CEP120, CEP126, CEP131, CEP135, CEP152, CEP162, CEP164, CEP170, CEP170B, CEP19, CEP192, CEP20, CEP250,
CEP290, CEP295, CEP350, CEP41, CEP43, CEP44, CEP55, CEP57, CEP57L1, CEP63, CEP68, CEP70, CEP72, CEP76, CEP78, CEP83, CEP85, CEP89, CEP95, CEP97, CEPT1, CERCAM, CERK, CERS1, CERS4,
CERS5, CERS6, CERT1, CES1, CES2, CETN2, CETN3, CETN4P, CFAP119, CFAP126, CFAP144, CFAP184, CFAP20, CFAP206, CFAP210, CFAP221, CFAP263, CFAP298, CFAP299, CFAP36, CFAP410, CFAP418, CFAP43, CFAP46, CFAP52,
CFAP53, CFAP57, CFAP61, CFAP68, CFAP69, CFAP70, CFAP74, CFAP90, CFAP97, CFAP97D1, CFDP1, CFL1, CFL1P1, CFL2, CFLAR, CGGBP1, CGRRF1, CHAC2, CHAF1A, CHAF1B, CHAMP1, CHAT, CHCHD1, CHCHD10, CHCHD2,
CHCHD3, CHCHD4, CHCHD5, CHCHD6, CHCHD7, CHD1, CHD1L, CHD2, CHD3, CHD4, CHD6, CHD7, CHD8, CHD9, CHDH, CHEK1, CHEK2, CHERP, CHFR, CHGB, CHIC2, CHKA, CHKB, CHKB-CPT1B, CHLSN,
CHMP1A, CHMP1B, CHMP2A, CHMP2B, CHMP3, CHMP4A, CHMP4B, CHMP4C, CHMP5, CHMP6, CHN2, CHORDC1, CHP1, CHPF, CHPF2, CHPT1, CHRAC1, CHRD, CHRFAM7A, CHRNA5, CHRNB2, CHST12, CHST13, CHST14, CHST15,
CHST7, CHSY1, CHTF18, CHTF8, CHTOP, CHUK, CHURC1, CHURC1-FNTB, CIAO1, CIAO2A, CIAO2B, CIAO3, CIAPIN1, CIB1, CIBAR1, CIBAR1-DT, CIC, CIDECP1, CILK1, CIMAP1A, CIMAP1D, CIMIP5, CIMIP6, CINP, CIP2A,
CIPC, CIRBP, CIRBP-AS1, CIRSR, CISD1, CISD2, CISD3, CISH, CIT, CITED2, CITED4, CKAP2, CKAP2L, CKAP5, CKMT1A, CKMT1B, CKS1B, CKS2, CLASP1, CLASP2, CLASRP, CLBA1, CLCC1, CLCN2, CLCN3,
CLCN5, CLCN6, CLCN7, CLDN1, CLDN11, CLDN12, CLDN4, CLDND1, CLDND2, CLEC16A, CLEC18A, CLEC18B, CLEC18C, CLHC1, CLIC4, CLINT1, CLK1, CLK2, CLK4, CLN3, CLN5, CLN6, CLN8, CLNS1A, CLOCK,
CLP1, CLPB, CLPP, CLPTM1, CLPTM1L, CLPX, CLSPN, CLSTN1, CLTA, CLTB, CLTC, CLTCL1, CLU, CLUH, CLUHP3, CMAS, CMC1, CMC2, CMC4, CMIP, CMPK1, CMSS1, CMTM3, CMTM6, CMTM7,
CMTR1, CMTR2, CNBP, CNDP2, CNEP1R1, CNIH1, CNIH4, CNKSR3, CNN2, CNN3, CNNM2, CNNM3, CNNM4, CNOT1, CNOT10, CNOT11, CNOT12, CNOT2, CNOT3, CNOT4, CNOT6, CNOT6L, CNOT7, CNOT8, CNOT9,
CNP, CNPPD1, CNPY2, CNPY3, CNPY4, CNST, CNTD1, CNTNAP1, CNTNAP3, CNTNAP3B, CNTROB, COA1, COA3, COA4, COA5, COA6, COA7, COA8, COASY, COBL, COBLL1, COG1, COG2, COG3, COG4,
COG5, COG6, COG7, COG8, COIL, COL18A1, COL27A1, COL4A5, COL4A6, COL6A4P1, COL9A2, COL9A3, COMMD1, COMMD2, COMMD3, COMMD3-BMI1, COMMD4, COMMD5, COMMD6, COMMD7, COMMD8, COMMD9, COMT, COMTD1, COP1,
COPA, COPB1, COPB2, COPE, COPG1, COPG2, COPRS, COPS2, COPS3, COPS4, COPS6, COPS7A, COPS7B, COPS8, COPS9, COPZ1, COPZ2, COQ10A, COQ10B, COQ2, COQ4, COQ5, COQ6, COQ7, COQ8A,
COQ8B, COQ9, CORO1A, CORO1B, CORO1C, CORO2A, CORO7, CORO7-PAM16, COTL1, COX10, COX11, COX14, COX15, COX16, COX17, COX18, COX19, COX20, COX4I1, COX5A, COX5B, COX6B1, COX6C, COX7A2, COX7A2L,
COX8A, COXFA4, CPAP, CPD, CPE, CPEB2, CPEB3, CPEB4, CPLANE1, CPLANE2, CPLX1, CPLX2, CPN2, CPNE1, CPNE9, CPOX, CPPED1, CPQ, CPS1, CPSF1, CPSF2, CPSF3, CPSF4, CPSF6, CPSF7,
CPT2, CPTP, CR1L, CRACR2B, CRAT, CRB3, CRBN, CRCP, CREB1, CREB3, CREB3L2, CREB3L4, CREBBP, CREBL2, CREBRF, CREBZF, CRELD1, CRELD2, CREM, CRIM1, CRIP1, CRIP2, CRIPT, CRK, CRKL,
CRLF1, CRLF3, CRLS1, CROCCP3, CROT, CRSP8P, CRTAP, CRTC1, CRTC2, CRY1, CRY2, CRYBB2P1, CRYBG1, CRYL1, CRYM, CRYZ, CRYZL1, CS, CSAD, CSDE1, CSE1L, CSGALNACT2, CSK, CSKMT, CSNK1A1,
CSNK1D, CSNK1E, CSNK1G1, CSNK1G2, CSNK1G3, CSNK2A1, CSNK2A2, CSNK2A3, CSPP1, CSRNP1, CSRNP2, CST3, CSTB, CSTF1, CSTF3, CSTPP1, CTBP1, CTBP1-DT, CTC1, CTCF, CTDNEP1, CTDP1, CTDSP1, CTDSP2, CTDSPL,
CTDSPL2, CTF1, CTH, CTIF, CTNNA1, CTNNA2, CTNNAL1, CTNNB1, CTNNBIP1, CTNNBL1, CTNS, CTPS1, CTR9, CTSA, CTSB, CTSC, CTSD, CTSV, CTTN, CTU1, CTU2, CTXN1, CUEDC2, CUL1, CUL2,
CUL3, CUL4A, CUL5, CUL7, CUL9, CUTA, CUTC, CUX1, CWC15, CWC25, CWC27, CWF19L1, CWF19L2, CX3CL1, CXADR, CXCL16, CXorf58, CXXC1, CXXC5, CYB561A3, CYB561D1, CYB561D2, CYB5A, CYB5B, CYB5D1,
CYB5D2, CYB5R1, CYB5R3, CYB5R4, CYB5R5, CYBA, CYBC1, CYC1, CYCS, CYFIP1, CYLD, CYP20A1, CYP27A1, CYP46A1, CYP4F11, CYP4F12, CYP51A1, CYREN, CYRIB, CYSRT1, CYSTM1, CYTH1, CYTH2, CYTOR, CZIB,
D2HGDH, DAAM1, DAB2, DACT3, DAD1, DAG1, DAGLA, DAGLB, DALRD3, DANCR, DAP, DAP3, DAPK1, DAPK3, DARS1, DARS2, DAZAP1, DAZAP2, DBF4, DBF4B, DBI, DBIL5P, DBNDD1, DBNDD2, DBNL,
DBP, DBR1, DBT, DCAF1, DCAF10, DCAF11, DCAF12, DCAF13, DCAF15, DCAF16, DCAF17, DCAF4, DCAF5, DCAF6, DCAF7, DCAF8, DCAKD, DCBLD1, DCBLD2, DCDC1, DCK, DCLRE1A, DCLRE1B, DCLRE1C, DCP1A,
DCP1B, DCP2, DCPH1, DCPS, DCTD, DCTN1, DCTN2, DCTN3, DCTN4, DCTN5, DCTN6, DCTPP1, DCUN1D2, DCUN1D3, DCUN1D4, DCUN1D5, DCXR, DDAH2, DDB1, DDB2, DDHD1, DDHD2, DDI2, DDIAS, DDIT3,
DDIT4, DDO, DDOST, DDRGK1, DDT, DDTL, DDX1, DDX10, DDX11, DDX11L10, DDX11L2, DDX12P, DDX18, DDX19A, DDX19B, DDX20, DDX21, DDX23, DDX24, DDX25, DDX27, DDX28, DDX31, DDX39A, DDX39B,
DDX3X, DDX41, DDX42, DDX46, DDX47, DDX49, DDX5, DDX50, DDX51, DDX52, DDX54, DDX55, DDX56, DDX59, DDX6, DECR1, DECR2, DEDD2, DEF8, DEGS1, DEK, DELE1, DEMA1, DENND10, DENND10P1,
DENND1A, DENND2B, DENND4A, DENND4B, DENND5A, DENND5B, DENND6A, DENND6B, DENR, DEPDC1, DEPDC1B, DEPDC4, DEPDC5, DEPDC7, DEPP1, DERA, DERL1, DERL2, DESI1, DESI2, DEXI, DFFA, DFFB, DGAT1, DGCR2,
DGCR6L, DGCR8, DGKD, DGKE, DGUOK, DHCR24, DHCR7, DHDDS, DHFR, DHFR2, DHODH, DHPS, DHRS1, DHRS11, DHRS12, DHRS13, DHRS2, DHRS3, DHRS4, DHRS4-AS1, DHRS4L1, DHRS4L2, DHRS7, DHRS7B, DHTKD1,
DHX29, DHX30, DHX33, DHX34, DHX35, DHX36, DHX37, DHX38, DHX40, DHX57, DHX58, DHX8, DHX9, DIABLO, DIAPH1, DIAPH3, DIDO1, DIMT1, DIP2A, DIPK1A, DIPK2A, DIS3, DIS3L, DIS3L2, DISC1,
DISP1, DISP2, DIXDC1, DKC1, DLAT, DLD, DLEU1, DLEU2, DLEU2L, DLG1, DLG2, DLG4, DLGAP5, DLK2, DLST, DLX2, DMAC2L, DMAP1, DMTF1, DMTN, DMWD, DMXL1, DNA2, DNAAF1, DNAAF10,
DNAAF11, DNAAF19, DNAAF2, DNAAF3, DNAAF4-CCPG1, DNAAF5, DNAAF6, DNAAF8, DNAAF9, DNAH10, DNAH12, DNAH6, DNAH7, DNAH9, DNAI1, DNAI4, DNAI7, DNAJA1, DNAJA2, DNAJA3, DNAJB1, DNAJB11, DNAJB12, DNAJB13, DNAJB14,
DNAJB2, DNAJB6, DNAJB9, DNAJC1, DNAJC10, DNAJC11, DNAJC12, DNAJC13, DNAJC14, DNAJC16, DNAJC17, DNAJC18, DNAJC19, DNAJC2, DNAJC21, DNAJC22, DNAJC24, DNAJC25, DNAJC25-GNG10, DNAJC27, DNAJC27-AS1, DNAJC28, DNAJC3, DNAJC30, DNAJC4,
DNAJC5, DNAJC7, DNAJC8, DNAJC9, DNAJC9-AS1, DNAL1, DNAL4, DND1, DNER, DNLZ, DNM1L, DNM1P41, DNM1P46, DNM2, DNMBP, DNMT1, DNMT3A, DNMT3B, DNPEP, DNPH1, DNTTIP1, DNTTIP2, DOCK4, DOCK5, DOCK6,
DOCK7, DOHH, DOLK, DOLPP1, DONSON, DOP1A, DOP1B, DORIP1, DOT1L, DPAGT1, DPCD, DPF1, DPH1, DPH2, DPH3, DPH5, DPH6, DPH7, DPM1, DPM2, DPP3, DPP4, DPP7, DPP8, DPP9,
DPY19L1, DPY19L2P3, DPY19L3, DPY19L4, DPY30, DPYD, DPYSL4, DQX1, DR1, DRAM1, DRAM2, DRAP1, DRC10, DRC2, DRC3, DRC4, DRC8, DRC9, DRG1, DRG2, DROSHA, DSC2, DSCC1, DSE, DSN1,
DSP, DSTN, DSTYK, DTD1, DTD2, DTL, DTNB, DTNBP1, DTWD1, DTX2, DTX3L, DTYMK, DUS1L, DUS2, DUS3L, DUS4L, DUSP1, DUSP10, DUSP11, DUSP12, DUSP14, DUSP18, DUSP22, DUSP28, DUSP3,
DUSP5P1, DUSP6, DUSP7, DUT, DUX4, DUX4L2, DUX4L3, DUX4L4, DUX4L5, DUX4L6, DUX4L7, DUX4L8, DVL1, DVL2, DVL3, DXO, DYM, DYNC1H1, DYNC1I2, DYNC1LI1, DYNC1LI2, DYNC2H1, DYNC2I1, DYNC2I2, DYNC2LI1,
DYNLL1, DYNLL2, DYNLRB1, DYNLRB2, DYNLT1, DYNLT2, DYNLT2B, DYNLT4, DYRK1A, DYRK2, DYRK3, DZANK1, DZIP3, E2F1, E2F2, E2F3, E2F4, E2F5, E2F6, E2F7, E2F8, E4F1, EAF1, EAF2, EAPP,
EARS2, EBAG9, EBNA1BP2, EBP, EBPL, ECD, ECE1, ECE2, ECHDC1, ECHS1, ECI1, ECI2, ECPAS, ECSIT, EDC3, EDC4, EDEM1, EDEM2, EDEM3, EDF1, EDRF1, EEA1, EED, EEF1A1, EEF1AKMT2,
EEF1AKMT3, EEF1B2, EEF1D, EEF1E1, EEF1E1-BLOC1S5, EEF1G, EEF2, EEF2K, EEF2KMT, EEFSEC, EEIG1, EEPD1, EFCAB10, EFCAB11, EFCAB12, EFCAB14, EFCAB7, EFEMP2, EFHC1, EFHD2, EFL1, EFNA1, EFNA4, EFTUD2, EGLN3,
EGR1, EGR3, EHD1, EHD4, EHHADH, EHMT1, EI24, EID2, EIF1, EIF1AD, EIF1AX, EIF1AY, EIF1B, EIF2A, EIF2AK1, EIF2AK2, EIF2AK3, EIF2AK4, EIF2B1, EIF2B2, EIF2B3, EIF2B4, EIF2B5, EIF2D, EIF2S1,
EIF2S2, EIF2S3, EIF3A, EIF3B, EIF3C, EIF3CL, EIF3D, EIF3E, EIF3F, EIF3G, EIF3H, EIF3I, EIF3J, EIF3K, EIF3L, EIF3M, EIF4A1, EIF4A2, EIF4A3, EIF4B, EIF4E, EIF4E2, EIF4EBP1, EIF4EBP2, EIF4EBP3,
EIF4ENIF1, EIF4G1, EIF4G2, EIF4H, EIF5, EIF5A, EIF5B, EIF6, EIPR1, ELAC1, ELAC2, ELAVL1, ELAVL3, ELF3, ELK4, ELL, ELL2, ELL3, ELMO2, ELMOD2, ELMOD3, ELOA, ELOA3P, ELOB, ELOC,
ELOF1, ELOVL1, ELOVL2, ELOVL3, ELOVL5, ELOVL6, ELP1, ELP2, ELP3, ELP4, ELP5, ELP6, EMC1, EMC2, EMC3, EMC4, EMC6, EMC7, EMC8, EMC9, EMD, EME1, EME2, EMG1, EML1,
EML3, EML4, EML6, EMP2, EMSY, EMX1, ENAH, ENC1, ENDOD1, ENDOG, ENDOV, ENGASE, ENKD1, ENKUR, ENO1, ENO1-AS1, ENO3, ENO4, ENOPH1, ENOSF1, ENPP1, ENPP3, ENSA, ENTPD2, ENTPD3-AS1,
ENTPD5, ENTPD6, ENTPD7, ENTPD8, ENTR1, ENTREP3, ENY2, EOGT, EOLA1, EP300, EP400, EP400P1, EPAS1, EPB41, EPB41L2, EPB41L4A-AS1, EPB41L4B, EPB41L5, EPC1, EPC2, EPCIP-AS1, EPG5, EPHA10, EPHA2, EPHB4,
EPHX2, EPM2A, EPM2AIP1, EPN1, EPN2, EPO, EPOP, EPOR, EPRS1, EPS15, EPS8, EPS8L2, EPS8L3, ERAL1, ERBB2, ERBB3, ERBIN, ERC1, ERCC1, ERCC3, ERCC4, ERCC5, ERCC6, ERCC6L, ERCC6L2,
ERCC6L2-AS1, ERCC8, ERF, ERG28, ERGIC1, ERGIC2, ERGIC3, ERH, ERI1, ERI2, ERI3, ERICH1, ERICH6, ERLEC1, ERLIN1, ERLIN2, ERLN, ERMAP, ERMARD, ERMP1, ERN1, ERO1A, ERO1B, ERP29, ERP44
